microRNA set: AGGGACU
Species: Sus scrofa
Database: miEAA, miRBase Seed family mature

microRNAs (1):
ssc-miR-365-5p
